Phenotype: femoral chordotonal organ
Species: Drosophila melanogaster
Database: FlyBase phenotype annotations (phenotypic class, or the anatomical structure affected)
Description: Large chordotonal organ found in the proximal femur.
Identifier: FBbt:00007592
Synonyms: FCO; FeCO
Parent terms: is a chordotonal organ of leg; part of femur
Child terms with annotated genes: prothoracic femoral chordotonal organ (2); mesothoracic femoral chordotonal organ (2); metathoracic femoral chordotonal organ (2)

Genes whose perturbation gives this phenotype (4):
- ana1 (anastral spindle 1): ana1<mecB> PMID:39904373
- Gorab (Golgin, RAB6 interacting): Gorab<1> PMID:29892014
- Rcd4 (Reduction in Cnn dots 4): Rcd4<1> PMID:32543652; Rcd4<2> PMID:32543652
- unc-4 (unc-4): unc-4<DBD> PMID:32216875

Further genes annotated to more specific terms (2):
- DCTN1-p150 (Dynactin 1, p150 subunit)
- ctp (cut up)
